# developmental delay and seizures with or without movement abnormalities

Organism: Saccharomyces cerevisiae S288C
Source: Alliance of Genome Resources disease annotations
Evidence codes: IEA electronic annotation

A syndromic intellectual disability characterized by global developmental delay, variable intellectual disability, and early-onset seizures with a myoclonic component that has material basis in heterozygous mutation in the DHDDS gene on chromosome 1p36.

Associated genes (2):
- RER2 (ditrans,polycis-polyprenyl diphosphate synthase): implicated via orthology, IEA based on DHDDS (Hsa)
- SRT1 (ditrans,polycis-polyprenyl diphosphate synthase): implicated via orthology, IEA based on DHDDS (Hsa)

Identifier: DOID:0080473
Synonyms: DEDSM
Parent terms: is a autosomal dominant disease; is a syndromic intellectual disability; is a epilepsy
